Factor: ETV1 (ETS variant transcription factor 1) (part 5 of 5)
Species: Homo sapiens
Database: GTRD 20.06
Method: at least one ChIP-seq meta-cluster of the factor in the promoter, -1000 to +100 bp from the transcription start site

Bound genes, continued:
CCAR2, HR, NME6, BICRA-AS2, MUC12, GABPB2, SYS1, DHRS4L1, SCUBE1, NBPF11, ENSG00000250129, RASIP1, LHX2, CHCT1, CUTC, OVOL2, AC135012.2, DSP, AC006449.6, C8orf33, ENSG00000227706, NELFA, RECQL5, PPP2R5B, TRIM65,
LTBP3, SMCHD1, AL109976.1, ZFAND2A, NIP7, FLJ33534, RBL1, STOM, AC008635.1, ZFP28, ANPEP, ENSG00000268133, MRC2, DDX21, RUNDC1, CAPN1-AS1, ENSG00000240790, KDM4C, DBNDD1, ALDH3A2, UBE4A, GTF3C2, ARB2A, UBAC2, BHLHE41,
LCT-AS1, LOC101928565, ZNF687-AS1, PRH1-PRR4, AL118522.1, DRAP1, SART1, EFHC1, ANXA3, ZNF543, UBP1, CAPN13, LOC124907725, PDPR2P, MIEF1, ELF3, GGCX, CAP2, LOC107986951, UTS2B, PREPL, CPPED1, STYXL1, AC139530.1, AP001189.5,
CNOT10, AL592166.1, COPS9, AC009812.1, SLC43A2, AF121898.1, CYP20A1, ENSG00000225979, ENSG00000256591, CIRSR, MIR153-1, GOLM1, CCDC121, ENSG00000267340, NUDT4, AL583722.2, OTUD1, CNGA1, ENSG00000260519, LINC00467, CHORDC1, AGAP1-IT1, ZNF446, ARRB1, NDUFB5,
PLEKHH1, AL450003.1, ASCC2, BCL2L2, MRPL48, MIER2, ENSG00000250522, ANXA10, MIR616, NHLRC2, CCNB1IP1, CCNYL2, NCBP2AS2, ANO7, ARID4B, FAM114A2, SARM1, ENSG00000267653, SRA1, ENSG00000277013, TIGD2, WASF2, ENSG00000188185, PWP1, ENSG00000225039,
GTF2H4, MYBPC1, ENSG00000253266, MARK4, ENSG00000280194, CASP7, AC105137.2, BNIP3, MED28-DT, MUL1, RPL4, FLJ38576, FAM204A, YWHAZ, CDC45, ENSG00000223485, MBTD1, SFTA1P, ENSG00000261884, PRR36, STK4, ZNF214, RPS17, AL138885.2, TRPM4,
SEC23IP, TFF2, CCT4, EIF2B5, ENSG00000264914, MBD2, AC009097.4, GNL3L, KMT2C, ARSD, CRIPTO, TCAF1, VDR, ENSG00000268186, ENSG00000226864, TRIM33, CYB561A3, BTBD1, TAF2, AC019254.1, CARS1, ERI1, SNRPA1, FRG1CP, TMEM243,
SPEG, RN7SL832P, ENSG00000223841, ADAM10, TRBV12-4, ROBO1, SS18, AC004771.4, TMC6, AC144836.1, SETD3, PDIA6, CTNNA1, CYREN, SMOC2, AC006026.3, WDR1, RAD23B, PRCD, MTMR14, IL10RB, DHFR2, BSCL2, ZDHHC20, MYPN,
SEPTIN1, GDAP2, LINC00652, ZNF263, LIX1L-AS1, AC004839.2, FEZ2, TMED5, C19orf81, OS9, NSFL1C, LY6K, PLCL1, CDC20-DT, AC005540.1, ATP2B2, LOC101927845, SOCS7, QTGAL, NSD1, ENSG00000270269, ENSG00000253330, CD81, THNSL2, AC010654.1,
SH3KBP1, AC009961.1, ACTN2, MAGEA10, PTPRB, PTBP3, AC005342.1, CLN3, LINC00941, ENSG00000255400, ENSG00000279444, D2HGDH, ENSG00000259337, PARGP1, ALG6, CEP63, PANK2, LINC01145, NARS1, OSTC, ENSG00000205622, TATDN2, ENSG00000229386, TNRC6C, CHLSN,
WWC1, PEX10, MYO18B, CHRAC1, BTF3L4, PRKD3-DT, ENSG00000282996, PPIE, CRELD1, ZFP3-DT, FZD3, PPIL4, AL360012.1, FURIN, ELOVL5, ENSG00000270367, CDC40, CLDN15, ENSG00000258777, ENSG00000214759, VPS13B, KLHL21, PPARA, BTK, FAM120B,
ZNF480, ZNF461, CNN2, OCIAD2, GALNT10, PDE4DIPP6, ZNF169, AC087749.2, AC009570.1, FAM9B, ENSG00000230138, CHFR, IFT43, ATG16L1, TJP1, GALNS, BMP1, FGF9, KLK3, KCTD14, GPC1, PLXNB1, ENSG00000111671, MKKS, LINC01960,
RELCH, TBC1D23, SETD2, RPA2, C4orf46, TTC21A, AC022098.2, KLHL36, SLC25A37, ROMO1, ISCU, NAF1, GTSF1L, INKA2, ARF5, ENSG00000280987, KDSR-DT, NOSIP, ENSG00000278986, ING1, CALHM2, FCRLB, AGO2, CXCL2, KYAT1,
DARS2, GPS1, GPN1, LDHA, AC007405.3, GOLIM4, MRPL39, ATAD2, AC009126.1, ENSG00000230731, AP000350.5, NIPBL, NECAP1, LTBR, AL158835.2, ENSG00000063587, LOC100507053, TWF2-DT, CASP2, TBX2, GRIK1-AS3, CAVIN3, MSANTD2, RPL30, PRRT1,
PAQR9, DTD2, KMT2D, RNFT2, ATG4A, KDELR3, NOSTRIN, FABP5P3, NEDD4L, TRAC, AFDN, AP001363.2, RAB4A-AS1, PLCD1, NAE1, P3H4, SMIM14-DT, ZNF280A, YKT6, LOC124902453, AL627171.1, SARS2, RPL9, PSMD13, MCM7,
TPRKB, SMUG1, SLC41A3, ATP9B, PSMA1, POLR3A, AC008676.1, LNPK, TFDP1, AL133410.1, PPP1CC, DCTN5, ENDOV, SRPRA, PISD, RBM4B, AC092354.1, KLHL18, SREK1IP1, CCDC22, ATP6AP1, TET2, PCDH20, SLC1A4, RASGEF1C,
PAPOLA, GTF3C1, ENSG00000267416, TMEM245, FCHO2, CKB, RMND5B, AC079414.3, NLK, ATP6V1E1, FBXO5, DOCK4, LOC105371773, ENSG00000215838, AC097641.2, ENSG00000150526, FRAS1, AKAP2, CRYZL2P-SEC16B, TBC1D5, TMEM219, STK10, PLPBP, B3GALNT2, LY6S-AS1,
LGALS1, AP001267.1, ATP8B1-AS1, NCSTN, LOC100129434, CCDC71L, SMARCA4, LHB, YWHAB, DUSP5, ENOX1, RAD23A, ATP11C, TARBP2, SLC35F2, ENSG00000257052, ENSG00000181222, ABCG1, ZMAT3, ENSG00000279713, UBFD1, C9orf43, LINC03009, BORCS8, SAMMSON,
ENSG00000267360, LINC01270, RUSF1, POLR1C, CSAG4, ATP1B1, OLMALINC, RB1, UGT2B7, LOC105379109, PLXND1, DAP-DT, ENSG00000279579, ANKRD52, AC097532.2, ZNF528, ENSG00000231566, ZNF594-DT, ZNF773, B4GAT1, ENSG00000267179, MIR200C, ENSG00000233117, ASNS, MRPL1,
AC091096.1, LOC105376892, ARTN, MCM2, CNRIP1, PSMB7, TRAK2, AC104777.1, ISL2, CCDC61, ENSG00000181227, LOC105369728, ZNF200, TERC, ITFG2-AS1, AC087239.1, CRYL1, KLHL9, CMAHP, FBXW5, SECISBP2L, ENSG00000234336, MRPS27, RN7SKP175, C16orf86,
ENSG00000276991, SKA3, GLYATL1-AS1, MAP1B, ALDH7A1, MFAP2, ITPRIPL2, ARID2, PDE4D-AS1, AC009229.2, PPP1R12B, THAP7-AS1, ENSG00000248986, CLUHP3, WDR74, CPSF7, EDRF1-DT, NKAIN1, MRAS, LRRC8B, FAR2-AS1, ANKRD16, KHDRBS3, FAM91A1, XTBD1,
LRATD2, ENSG00000254692, TSPAN32, RAB32, PMM1, ALKBH6, PHB2, TTC9, AC131235.3, TRO, PGM2, STK25, MAIP1, CABLES2, SH2D2A, TMEM67, SCAMP4, NOS3, AC010319.3, FPGT-TNNI3K, ENSG00000247199, LMBRD1, PIDD1, AL392172.1, MED28,
CCDC57, SERPINB8, SERP1, FUBP3, TRAF7, DDX20, ZNF646, VPS25, TMEM167B, SLC7A7, POLG-DT, EXD2, LLPH-DT, ZNF669, NMRAL1, INPPL1, SAMD13, CCDC150, LNC-RHL1, RNF19A, ENSG00000267001, PLEKHF1, SERTAD4, EXOC3L4, PRKAG2,
ATRAID, GAN, KDELR1, ZNF721, POGLUT2, TRAPPC2, SPATA6, TMEM160, VPS45, DENND10, RTCA, AC004832.4, CTU1, RBM48, CORO1B, PLPPR1, ADAMTS7P4, ABCD3, PNPT1, ENSG00000260285, ZNF587, ENTPD5, RESF1, ANXA4, TACC3,
LINC02569, PEX7, ENSG00000267852, ARID4A, RCN1, ACVR1, DCTN4, ADM2, ACY1, AC104564.3, ENSG00000283515, PHF13, BACH2, MRPS10, RPL28, ENSG00000269476, LOC124903931, ENSG00000279799, PIK3R2, MOB1B, ENSG00000228141, SNHG20, ENSG00000279901, LYN, RNF14,
STARD3NL, PUF60, PUS1, ENSG00000254552, AC124944.1, PIK3R1, ENSG00000231837, LOC124905013, CT62, ENSG00000274173, PRR15, PSD, ANKFN1, LARP4B-DT, AC009403.2, ICE2, TMEM51, ANKRD10, MIR4429, C1orf56, ZNF655, TOP3B, PSMG4, SH2B2, DNMT1,
ABCA5, EIF2B2, DRC9, RRP8, MIR4487, SPRY1, EYA1, SEMA4A, TMEM131L, YWHAG, DIP2B, STXBP1, KCTD15, ENSG00000251508, MKRN1, SNRPD1, LOC124903398, AC134349.1, GPC6, AL512652.1, UBE2Z, SDF4, LINC01591, TMEM11-DT, AKAP17A,
PHAX, DDX23, MIA, GNB2, CTTNBP2NL, TNRC6B, SAAL1, SLC6A6, AL136309.4, KDSR, ENSG00000253186, SGO2, IGSF9B, ROS1, ORMDL3, GBA1LP, CSTB, SMG1P3, RNF170, LRRTM3, ENSG00000258957, MIPEPP3, LXN, NTPCR, PLAA,
PAX9, IGF2BP3, SNX10, STK11IP, TMEM64, TNFRSF11B, MTX2, IGHMBP2, ATAD1, ZNF292, EXOC4, PARPBP, AP000894.4, BRD7, BANF1, ANKRD31, ENTPD1-AS1, ENSG00000269533, VASH1, ADAM9, LINC00160, NGRN, ENSG00000230091, CRTC3-AS1, DYNLT2B,
TBC1D8, U2SURP-AS1, NADK2, PITHD1, PPP1R10, DAPK2, PEX12, ZNF302, FA2H, GOLGA4-AS1, SCFD1, ZNF572, CENPQ, PTPN23, LCOR, TMEM256, CNNM3, LIG1, GSN-AS1, ENSG00000259053, ORMDL1, LOC101929494, PPP1R14B-AS1, THY1, ANKRD46,
CITED1, MIA3, ENSG00000232259, MTMR9LP, NYAP1, MIR4754, ZNF347, LDHB, IHH, MSRB1, LINC02166, ENSG00000215105, H4C12, LOC646012, NMU, NOPCHAP1, INVS, PEX11B, ENSG00000283332, ILRUN-AS1, MMUT, ENSG00000133961, MGAT4B, ACBD5, LINC00667,
AP001160.3, BMS1, GINS2, ENSG00000224467, UPP1, LIMK2, B4GALNT3, AL356310.1, NXN, ERCC1, NFKB2, ENSG00000246898, SIRT6, AP3S1, ITGB1BP1, TMEM168, CDNF, VCP, NR1D1, ALG1L9P, IRF2BP1, ARID1B, ENSG00000271018, TRIL, MNAT1,
AC087752.3, TTC6, ENSG00000228933, NDFIP2-AS1, ARMC1, FRG1, ENSG00000233797, TBC1D2, SUPT5H, FERRY3, CDKN3, PCBD2, MTHFD1, SMURF1, AL117335.1, SMIM29, BBS5, DYNLT1, GMFG, PRPF19, ABCA7, LRIG2, SDAD1P1, SEPTIN8, RMDN1,
NUP37, COA4, COG7, ABHD12, TRAF1, HS6ST1, PGM3, RNF125, IKBKB, OSMR, CCR5AS, SYNJ2, CRIPT, LRP2BP, DDX39A, CENPH, ENSG00000259132, SPRY3, SUB1, PEX26, AC012506.2, ADD3, UVSSA, MTR, NT5DC1,
ENSG00000253549, ENSG00000233058, ENSG00000228236, S100A5, AC084809.1, PMPCB, FBXW7, TM9SF4, NUMA1, SNX19, SPRYD3, TSFM, RPRD1B, DNAH5, UFM1, ENSG00000255085, PNPLA6, BCAR1, PLCH1, SUN2, PHETA1, ENSG00000268849, ENSG00000260493, ENSG00000267422, ALKBH4,
ENSG00000279840, ENSG00000264772, ENSG00000231747, HAX1, ART3, DLX6, TXNL4B, CCNH, MEX3A, MARS1, MUS81, NSA2, ENSG00000257687, LEKR1, LIAS, WDFY3, FAAP20, AL355075.3, TAF6L, SLC12A1, ENSG00000273297, AUNIP, MRPL18, STMN3, LMBRD2,
ESYT3, SLC20A1, BPHL, COL7A1, LOC730098, UBE2G1, UBA2, CGB7, GSPT1, BCS1L, AKIRIN2, MED7, AC007950.2, SMARCD3, EPS15L1, CERCAM, ACAT2, PRAME, TM7SF3, ENSG00000261427, ABCA15P, AL022157.1, DNMT3B, THTPA, SYNRG,
RFFL, CMC1, CEP290, OVGP1, PIGB, FYN, SNX17, LMO7, GALNT18, DNAJA2-DT, CCNK, CRYM, MEAF6, ERCC6, RNF216, SELL, FBXO36, RNU6-1291P, DVL3, STRA6, SMG9, RPP14, ARL8B, YES1, ERICH1,
IGF1, DEDD2, CEP20, RPRML, VMA21, AL451085.1, IFITM2, PAK1IP1, TULP4, CHST14, SH3BP2, ENSG00000249898, ARC, WDR76, RRP1, PELATON, AC009630.2, DYNC2LI1, ENSG00000250362, CFAP43, NFE4, RPS13, ENSG00000267282, CRIM1-DT, PTPN1,
TMEM115, PRPF38B, AL445685.1, GFPT1, MBD1, ENSG00000256861, ENSG00000283224, STEEP1, COMMD10, LIFR, STRAP, ZNF343, CCNA2, CORO7-PAM16, ECM1, TEX2, ZNRF2, CD99, TRAJ7, CKLF, DDAH1, AL354836.1, DNAJC19, AL583839.1, ENSG00000258569,
ERO1A, PIK3AP1, LOC101929609, ENSG00000269019, SNHG31, NOL9, VRTN, SCRN2, FBXL9P, BZW1, GJC1, PLEKHA5, RANBP1, LRRC46, ENSG00000257839, RNU11, SSR1P2, DCUN1D2, WASL, FBRSL1, GAB2, ZNF324B, GHITM, NLRX1, PLXNC1,
ZNF568, RUNX2, HIST1H3B, ARK2C, COCH, SCAMP2, TRMT44, MED23, TRIB1, PTBP1, ZNF606, TAGLN2, CASKIN2, ENSG00000240006, SNAPC5, UQCRQ, MIR4289, VAV3, INTS6-AS1, CLN6, RASSF7, TOB1, PSRC1, ENSG00000258186, ZNF28,
PSMD1, MB, CRB3, TTC23, ENSG00000273341, TFIP11-DT, VNN3P, PPFIA1, RPL23AP5, ENSG00000233275, BBS2, CDK2AP2, GCA, PSMD11, LOC112268136, STON2, REXO5, RALGAPB, RFX3, GZF1, ENSG00000267778, RNF166, ATXN7L3, ENSG00000279704, SMG6,
MTHFS, ENSG00000267173, LOC105371240, LRRCC1, LINC01275, FBXO4, NEK3, SLC67A1, RNA5SP283, VCPKMT, FAM168A, GREB1L, H2BC9, NAV3, LINC01558, SUCLG2-DT, ISY1, WDR41, CHRNE, VAMP5, DDX46, ANKRD13D, ENSG00000232200, ORAI3, SCNN1A,
ZNF892, FBXO46, SNAP47, CD2BP2, ENSG00000227934, AL356859.1, MCEE, SLC12A7, ST7L, APPL1, FRK, SET, TTLL7, SDE2, C16orf46, BBS9, DTNB, TMED8, DHPS, NRIP1, LAMA2, TBC1D14, PIGF, LRRC70, ATP6V0B,
DHTKD1, MIR6089, LOC105373418, TLE3, AL049569.1, ILK, AC020900.1, PROS1, RMND1, NOP2, CEACAM22P, VTRNA1-2, ANKRD13C-DT, C8orf58, PLEKHN1, ZNF337-AS1, SVBP, ENSG00000267314, ATG4D, FMNL1, GLE1, CFAP36, AC084346.1, ENSG00000262583, USP20,
GOLGA5, DUS3L, ENSG00000273596, WDR4, EEF1A1, C17orf114, IFT81, DNAI7, ARID1A, BCLAF1, ENSG00000263809, ENSG00000166848, ZNF252P-AS1, ROBO2, PHC2, NDUFAF8, B3GLCT, MCTS1, ENSG00000235214, GALNT7-DT, DHX9, MRPL54, SLC25A22, AGAP2-AS1, AL136987.1,
C2CD4C, AC016257.1, UBAP2L, PARP16, OCLN, ENSG00000254314, ENSG00000269403, TSSC4, ENSG00000228512, POLR2G, ENSG00000213594, MYO10, ACP1, MAP1LC3B, ATP6V1G2-DDX39B, ZFP64, DCUN1D1, SERPINB6, AKR1E2, ZFP69B, KPNA4, TMEM259, APOL3, HERC3, NRF1,
TRAK1, SLC39A4, KASH5, TRAPPC13, AL121929.1, ENSG00000283201, ECI2, SLC25A11, ENSG00000283355, DNAJC16, LINC01144, PELO-AS1, AL136376.1, PRAC2, PRR5L, ZNF44, UCKL1, SEPHS1, PCSK7, LAMP1, CPEB2, PTGIS, BAALC, ENSG00000255921, MRPL20-AS1,
SULT1B1, DUSP8, ANKRD11, NPRL2, ENTR1, RNU5D-1, FAM174C, ENSG00000276185, ENSG00000257135, CAMK1D, CLTB, SKAP2, SLC38A1, PLAAT3, ENSG00000236269, OCEL1, JUN, CEP192P1, THRAP3, DAB2IP, AC126763.1, FOXL2, SUGT1P4-STRA6LP, ENSG00000257512, ENSG00000258101,
COX6B1, MEF2C-AS1, ADGRG3, ENSG00000227036, ARL16, RPS6KA2, C19orf48P, ZNF547, EFNA1, SHOX2, CPSF1, GABRE, PIAS3, AC007491.1, STIM2, RFX5-AS1, MGAT5B, RAPGEF4, RNA5SP21, LOC124904890, BRCA1, CDC73, MALAT1, GPR199P, NDST2,
THUMPD3-AS1, MRPL20, BFSP1, CMKLR2, SMIM10, SLC9A2, TPP2, RRBP1, HADHB, ENSG00000235944, ZNF682, CARD8, ENSG00000259863, PIK3IP1, SDF2, ZNF468, MCL1, OAZ3, ZNF699, NOP14, STIMATE, PPIAP76, HOXA11, MAB21L2, MTPN,
LINC01829, GTSE1-DT, RUNX1T1, DNAJC5, PLK2, ESRRA, FOXL1, AC104534.1, HNRNPKP3, CHRM1-AS1, JADE2, ENSG00000228015, CCZ1, WWC3, KCNT2, G6PC3, ENSG00000265008, ZNF577, C2orf15, PCNX2, HMGXB4, ARF4, ZNF569, RN7SL473P, KIAA1586,
ENSG00000275294, CDKN2B-AS1, AC012358.3, PIGC, GRHL2-DT, GRN, LINC01134, DAB2, LUZP1, ENTPD4, WHR1, LINC00917, AC027031.2, BRI3BP, ENSG00000224897, NEDD9, EHMT1, SPESP1, ZNF232, SPATA1, GADD45A, SYNGR2, ENSG00000243024, U2AF1L4, AC254629.1,
LOC105370047, AC104521.1, CDC16, RGMB-AS1, LINC02518, RNU5E-6P, DCAF1, ENSG00000225067, ENY2, KLF4, AC233992.3, AC067930.1, SPEN, ATF1, ENSG00000206145, MKI67, SPTY2D1, WAPL-DT, BICRA, ENSG00000244682, NAT10, UBB, EIF4E2, LRRC59, ENSG00000249240,
PLK3, ZMYND8, SACK1G, FHOD1, GTF2H3, NUDT21, CRK, ZZEF1, POC5, ENSG00000259522, ENSG00000233509, ENSG00000249421, CHD1, ECH1, GPATCH4, DHDDS, PPP6C, RAD51-AS1, DHX8, AC009509.4, IL4R, POLR2I, HS3ST3B1, KLF16, AC015977.2,
TCP1, UBA6-DT, ENSG00000235042, GMPS, EFCAB11, PRKY, PTPN4, ACAA2, CCT6A, KCTD21, ITGA7, POC1A, TIMM29, LOC100421259, CDC20, EIF3A, KIF18A, ENSG00000273724, C18orf32, NCAPH2, RDX, SEC31A, FBXO42, CP, ADGRG1,
SLC3A2, DAND5, RPL23AP66, MAD2L1, PPT2-EGFL8, APTX, SEL1L3, MCTP1, SDHC, MPND, ELAPOR1, CCT7, LINC03011, KIF16B, ADCY7, CRBN, CAMKK1, F2RL3, ENSG00000272524, TAF1B, SURF1, DYNLT2, LOC105370947, MRPL44, WDR89,
FBXW8, LRP11, OXSR1, RDH13, CMTR1, TLE5, PDSS1, AC068205.2, TAF5, PIGO-AS1, DCAF7, POLR2C, RAD51, WFDC3, MIR548AW, MEMO1, AC114489.1, RORA-AS1, SLC25A16, TBC1D17, STOML2, EPPK1, FMO5, FAM13C, LINC01485,
LEPROTL1, TTC19, EMILIN2, MEPCE, PDLIM5, ENSG00000269026, AGK, SF1, C22orf46P, HNRNPR, DCLRE1C, ETFDH, ENSG00000274817, PHC3, ENSG00000235695, ENSG00000278922, CCDC28A, FZD6, RBL2, RNPEP, YAE1, KIAA1143, YTHDF3, RPL23A, ARPC4,
KATNA1, LINC02029, TOR1AIP1, BAP1, ENSG00000233246, FAM169A, FCHSD1, MICOS10-DT, CCDC14, PAFAH1B1, CIMIP5, ATP2A2, STRN3, MPZL1, AL450992.1, HUS1, PCLAF, ENSG00000227486, AC009560.1, LARS2, RPS27L, MIR378A, MEF2C, LINC01537, AC074135.1,
KPTN, LMF2, ZNF354A, PSMB9, ENSG00000280154, RAB35, SPINT2, TAB3, L2HGDH, THAP5, NXNL2, GOT1-DT, TPK1, SSH2, MTHFD2L, SCN5A, GEMIN8, TMCC2, RNU4-71P, HGH1, ASPHD1, ENSG00000228265, CAMK2N1, ADPRHL1, POPDC3,
R3HDM4, AC127522.1, RNY1, ENSG00000251675, MBP, ERO1B, CCZ1P1, TIMM17B, SYBU, WDR55, SLC12A2, ENSG00000260213, NSUN2, PLEKHG2, CACNA1G, CCDC51, AC120024.1, EVA1C, SLC2A9-AS1, TRNAU1AP, AC023469.2, ENSG00000280132, RPS19, FUT4, PITPNC1,
BUD13, ERICH6, RNVU1-27, TATDN3, CEP57L1, ENSG00000268400, PGBD4, WDHD1, CNDP2, COPB2-DT, RBSN, HESX1, MOSPD3, NRG2, ZNF112, SCARB2, AC090617.1, SRSF5, LOC100420385, ZFYVE16, EIF5B, RIT1, PRNP, KMO, ITGA8,
SLC38A6, LOC102546299, ENSG00000267022, CIAPIN1, USP16, IQSEC2, GSTK1, LMNA, UBE2M, AURKAIP1, GMEB1, ATP8B4, TTLL3, MGC16275, ENSG00000176933, KPNA1, PPP1R42, BCAS2, MTG1, PSMC3IP, AC018553.2, MYL5, ORC3, FAM181B, ZNF383,
TMEM123, SCOC, FKBP2, BCKDK, C1orf198, ATP6V0E2, TRIO, AP3M2, CENPO, RC3H1-DT, AL592071.1, LINC01142, MON1B, LRRC71, AC134682.1, NNMT, RRAGA, ZAR1L, LRRC37A6P, NEK9, PROX1, COPS8-DT, ZNF513, STX11, COPE,
ERF, SCAI, ERI2, LAMA3, DDX39B-AS1, HRH1, MIR4521, CEP250, IDO1, DELEC1, ZNF490, PDE6D, TSC22D1-AS1, LBX1, FAAH, ENSG00000260729, ENSG00000231711, ARAP1, SNTB2, ZBTB14, KCNN2, AC112236.2, USP2, RWDD3-DT, ITFG1,
SF3A3, ZNF76, CEBPZ, C1RL, DGKH, AKAP1-DT, AP000640.1, TYMS, VAV2, MCAT, HDAC9, PACS1, PPP2R2A, DENND6B, NUP214, ST7-OT4, PDE1B, SUN1, UCN2, GBA2, ZNF593, SPAG7, INTS9, GEMIN5, AC010761.6,
BAG1, AC005972.1, DNM1, FARS2-AS2, VPS51, RSAD2, RN7SL521P, ENSG00000236021, NFKBID, BCAR3, UBXN2A, RNF31, INTS3, TOB1-AS1, IQCE, CSRNP1, AL606468.1, CBX8, KLF11, CCDC102B, ALCAM, NECAB3, ENSG00000261202, RARS1, UBIAD1,
MAST3, BCAT1, ANKRD42, PNISR, RPL21P103, C17orf100, GGH, ENSG00000218676, NAV2, ASS1, FAH, ENSG00000244009, SNX10-AS1, ANO9, TNNC2, DMTF1, DGKZ, DBP, SMIM26, ENSG00000224407, C3orf86P, LOC100533997, ENSG00000277142, GOLGA8B, NPAS3,
EIF2B3, CIRBP, CSGALNACT2-DT, C3AR1, ST18, PHLDA1, PIH1D1, FBLN7, ENSG00000277112, UBE3C, ZNF395, DNAJC2, CC2D1B, LINC01684, PDCD10, CC2D1A, LRRC78P, PRR15L, IQCN, ENSG00000279708, RFNG, TPM4, ATP6V0A1, C2orf92, MIR345,
ENSG00000230695, SEC24B, TFPI, GALE, ENSG00000255507, XPOT, RNF7, CNPPD1, ENSG00000235420, PLEKHG3, DYNC1H1, H3P33, PAFAH1B2, ZGPAT, SLC9A6, ENSG00000255073, CROCC, H4C16, SELENON, ZNF436-AS1, LOC105372253, ENSG00000228065, NEK7, AC117383.1, ATG5,
BRINP1, CCDC106, PAF1, DENND6A-DT, HSPH1, GIT1, MED30, ERN1, ENSG00000273066, RPL36A, PSMD14-DT, C1orf220, LINC01703, GPX4, ENSG00000255121, SLC12A4, LINC02982, SENP5, ABHD17A, ABCB10, CENPT, MYO9B, CLPTM1, AL359878.1, FIZ1,
RNVU1-19, GRB7, AKNAD1, ZDHHC13, WDFY2, REEP1, FOCAD-AS1, PARP9, CITED2, RPL13A, COX7A1, CSNK2A2, TANK, PTMS, RIOK1, SIRPB1, PER3, RHBDD1, TICAM1, PLOD1, RNASET2, SMIM10L2A, PCF11, ZNF397, PPP1R16A,
ZNF175, FNTB, PIGG, GLIPR1L2, AC022784.3, CLK3, RBBP9, MAT2B, AL596094.1, Z93930.2, WNK4, CHMP4A, AC105935.1, SATB1, RRP12, CDC25B, CEP55, LINC02901, EFNA3, ENSG00000259164, MIF4GD, MBL1P, LINC01910, RTN4R, TBP,
ENSG00000283023, MIRLET7I, SEC23A-AS1, YDJC, NOL6, AC026191.1, AC018878.1, RN7SKP91, CFAP251, SCARNA2, KRR1, FYTTD1, ENSG00000228323, CHEK1, CD33, GTF2A1, EXOSC5, EAPP, FAM131A, ENSG00000261439, EVA1B, NIF3L1, MAP7D1, FST, HCG27,
ENSG00000203546, ZFHX4, ENSG00000257718, VPS8, DDX39B, KCNJ15, TMUB1, ACKR2, ENSG00000248884, ENSG00000282870, ARRDC4, CCDC71, AC114956.1, ANXA11, LOC105370777, MKNK2, TRCR1, USP41P, DYNLT4, TCTN3, UACA, ENSG00000234350, ST20, PRDM15, CHD3,
SH3BP5, ENSG00000253917, ENSG00000248286, MTERF1, XIAP, ENSG00000267299, SLC25A19, RAD1, ARHGDIB, HIC1, TTI1, COX10, LINC01363, KCNIP1, ENSG00000227910, MAPK11, ENSG00000260735, MYL12-AS1, RPL26L1-AS1, TNK2, C1orf52, TMEM43, DNAJC24, MCF2L, NME1-NME2,
BCL9, ENSG00000202360, MYO15B, AC098934.4, ZNF133, SDC1, H4C8, ZNF34, MYNN, SOS1, FBL, TTC13, ATXN7L3-AS1, ENSG00000280138, ARHGAP31-AS1, C19orf44, HDAC8, FKBP8, COX20, ENSG00000262703, CSRNP3, RFC5, ENSG00000196741, ENSG00000279114, BRAP,
MIR762HG, ENSG00000273269, PTGR2, CCDC88B, AC098850.2, TOM1L2, TMEFF2, ANKRD40CL, MON2, PTRH1, NUDT6, TMSB4X, PMFBP1, AC022364.1, RIOK3, KCNAB2, KRT80, GATA6, AC012615.5, JPH3, FAM227A, SIM2, ENSG00000130703, RNU6-2, ITPR3,
PRPF18, BPI, COPS6, ZNF829, HARS2, BAG6, VLDLR-AS1, SACM1L, FAM174A, EFHD2, DIP2C, PTTG1IP, FFAR2, ENSG00000226912, GPT2, GCHFR, TMEM26, SLC35F6, TNRC18, SNRPG, FRRS1, DDX27, AC138466.1, GNB5, PICK1,
H2AC21, ABI2, EPDR1, DPY19L2P1, SLCO5A1-AS1, SLC25A10, TK2, RHBDD2, ENSG00000223039, ENSG00000250938, OTULIN-DT, ENSG00000273701, RASAL1, LOC124901990, AC011498.1, BRD3, PPP1R14B, AC008403.3, ENSG00000248222, MNT, HNRNPH1, ENSG00000272772, CFAP107, SPRED3, SNORA7A,
DENND3, THOC6, NPDC1, PANK3, FASTKD5, AP002815.1, ZNF833P, QNG1, AL020996.1, ACER3, MCTS2, XKR7, AP001437.1, GLUD2, CRABP2, SHISA5, CDK16, TMA7, IVNS1ABP, DCAKD, LOC100505942, FBXL14, ENSG00000229582, PARP10, SNX30,
NDUFAB1, FARSA, ROR1-AS1, PTPRN2, DPF3, RELL1, HUWE1, PLA2G6, RBM33-DT, SERTAD3, SORT1, ENSG00000281039, ENSG00000224032, KCNH2, FAM219A, MXRA7, TAF10, TMX4, ALKBH7, APTR, AKIRIN1, ENSG00000215110, ANXA2, MFAP1, TP53BP1,
BLOC1S6, LOC105371062, AC133550.3, MTRF1, SHQ1, TLCD3A, SNORD55, RRP36, MICA, HNRNPM, LINC01224, BUD23, LINC01108, OSTF1, CRLF3, GPATCH2L, ENSG00000226472, LRP5, DUSP16, SLC25A46, SMIM14, SLFN13, ABHD14A-ACY1, SF3B2, POLR1E,
MAP3K7, MLKL, CDIPT, KANSL3, HSCB, ABCF3, SLC12A5, LINC02367, NDEL1, ITSN1, AP5B1, ANKZF1, ZNF239, COPA, PMS2, DBIL5P, AL008635.1, ENSG00000257649, TACR3-AS1, TSPAN5, TADA3, C8G, PARAIL, KCNIP2, ENSG00000279005,
CCDC86, SMPD2, FBXO34, ZNF691-DT, ENSG00000280440, GOLM2, MIR4446, ZC3HAV1, ZNF747, ENSG00000158169, FGFR1OP2, TPR, SMC6, NAPEPLD, PCYT2, DIS3L, PMVK, MRPL38, CCP110, SLC16A7, TCAP, AC084036.1, LINC00863, RPE, AP000317.1,
RAB6B, FAABTP, ST8SIA1, PLEKHA7, MIR152, DPP8, MCUB, UBE2E1, SKIC3, RDH14, RTEL1, RAB2B, ATP13A2, DDX56, ZNF597, SULT1A2, TENT5A, RPS21, SCUBE2, LYPLA2, HMGN4, RPA3, ZNF324, AC009093.4, MICOS10,
MIR4999, PNMA2, ATG7, MIPEP, PRAF2, MAP3K6, ENSG00000271714, MAP4K3-DT, EPC1-AS1, TNFAIP8, BNC2, RNF167, ENSG00000280607, LGI1, FIBCD1, COQ7, CCAR1, MED4, SMIM15, LDLRAD2, RPS27, LOC100507562, OSBPL7, ENSG00000253879, ENSG00000226570,
ARPC3, KLHL27, SIL1, PIGS, ENSG00000279306, AK9, UBE2C, COMMD2, LINC02983, NFYB, RPS20P29, FOXJ3, THEM4, SIRT7, CYB5R3, GGTA1, LINC01914, LINC01781, SMG1P5, PPP2R5E, DCP1A, TRABD-AS1, CLDND1-AS1, AC027644.3, ENSG00000258998,
BTBD8, NFIA, AL021578.1, ENSG00000256500, LYL1, NHSL1, H1-4, COG3, CRAMP1, SOCS6, THADA, RN7SKP11, ID1, GTF3C2-AS2, SLC16A6, ARFGAP1, LINC03065, GLT8D1, NAP1L6P, LOC101928401, AP2S1, MYLIP, TSC2, ECI1, CLDND2,
SLC30A6, PER1, TRAF3IP2-AS1, ENSG00000261067, SDCBP2, SHBG, FAM117A, WDR54, TTC31, DNM1L, MLYCD, ENSG00000262879, ENSG00000228432, NFKB1, AL133551.1, CDKL3, ACTN1-DT, SLC38A10, SAR1A, MIMS1, ENSG00000278020, SHROOM2, RPS15, AC010198.1, NT5DC3,
QRFP, TLCD5, CKMT2-AS1, FBXL17, CAPN10, IMPA2, U2AF2, CCDC148, ENSG00000267321, ENSG00000225742, ZNF805, PCBP2, ENSG00000274500, MGLL, ARHGAP23, UPP2, RAB33B, AP1G2, ENSG00000272104, AC064801.1, CYP39A1, KLC2, MAPDA, MTX1, RPS10,
ZNF23, ITM2A, MBTPS2, RRAS, ZNF501, MANEAL, EXOC8, ATP6V0D1, ENSG00000232059, DHRS4-AS1, CLDN2, AC135050.5, RBP1, DOK4, RECQL, F7, HDHD5, RABL6, PITPNA-AS1, DOCK7, NADK, ITGB3BP, HMGCR, RNF2, WDR26,
RAC3, CACNA2D1, CRLS1, ZSCAN20, KRT7, RAC1, TPRA1, ZNF132, FAU, KIF20B, DHRS12, CCNYL1, AHCYL2, CCNL2, FLG-AS1, ZNF79, BLVRA, SHKBP1, SLC2A3, ZBTB20-AS4, AC005786.2, ZZZ3, TOE1, ENSG00000279908, PIRAT1,
MTG2, ZSCAN29, NHLRC4, VIPR1, USP32, MADCAM1, LINC01091, AC009495.3, TMEM216, NFKBIZ, ZNF600, BLM, C5orf34, TIRAP, KMT2B, MTF2, SLC2A10, RIGI, CA13, EMG1-1, UCHL3, ENSG00000272677, FAM86C2P, ITFG2, NDUFA3,
LAMA4, PHC1, WDR25, SDC2, NME7, CCDC171, PTGR1, LRBA, DTWD1, STX16, LINC02872, ENSG00000257355, ENSG00000263917, ENSG00000228293, PSMD6, ENSG00000133808, HEBP2, UPRT, EPHB6, FANK1, MAJIN, SMCO4, ATP6V1H, DGKQ, LYRM1,
TTPAL, AC092807.3, CDH8, SEPTIN9, AL353803.4, TRPT1, STAMBPL1, TMEM41B, SDHAF1, ENSG00000225880, AKAP3, AL023806.1, C10orf53, RFT1, ADARB2-AS1, ZNF114, RNU2-4P, PYCR3, SNRNP27, MRPS11, METAP1, TAF4, ENSG00000251537, PRKAB2, LINC01551,
RDH10, PIWIL4, ARL13B, MIS18BP1, ENSG00000255377, LENG8, FTSJ3, HMGXB3, TENT5C, ENSG00000271250, AAK1, BAZ1A-AS1, DIDO1, ART1, MPHOSPH9, CFAP97, ENSG00000275161, RANGRF, ENSG00000276496, NUP133, PLCB3, USP10, OSBPL3, MRTO4, MRPL41,
HMGN1, ZNF174, PLAC9P1, PRKAR2A-AS1, AL050403.2, FAXC, AC019257.2, HIGD2A, ZPLD1, ENSG00000228043, FBXL12, NARF-AS2, COX15, ID2-AS1, SAP25, TRAF4, ENSG00000274322, EGILA, ZNF691, IL5RA, ORC5, KDM1B, BMPR2, AC005753.1, AC138512.1,
FAM171B, RN7SKP223, FAM21EP, PGS1, WTIP, ENSG00000258404, SLC43A1, SLC26A2, MORN1, CLOCK, SCAF4, ENSG00000224616, OGFR, LNX1, ENSG00000227959, WDR35-DT, ARHGEF16
